Organism: Homo sapiens
Source: DisGeNET, curated associations
Class: Disease or Syndrome

Associated genes (5):
- ITGB4 (integrin subunit beta 4): score 0.90; CTD, GENOMICS_ENGLAND, UNIPROT; 2 papers
- LAMB3 (laminin subunit beta 3): score 0.90; CTD, GENOMICS_ENGLAND, UNIPROT; 4 papers
- LAMA3 (laminin subunit alpha 3): score 0.80; CTD, GENOMICS_ENGLAND; 3 papers
- LAMC2 (laminin subunit gamma 2): score 0.80; CTD, GENOMICS_ENGLAND; 4 papers
- COL17A1 (collagen type XVII alpha 1 chain): score 0.70; CTD, GENOMICS_ENGLAND, UNIPROT; 7 papers

Disease: Adult junctional epidermolysis bullosa (disorder)
UMLS: C0268374
